# dense body

Organism: Canis lupus familiaris
Source: Gene Ontology annotations
Aspect: cellular component
Evidence codes: IEA electronic annotation; ISS sequence or structural similarity

An electron dense body which may contain granules.

Genes annotated directly (3):
- ACTB (actin beta): located in, ISS
- PIWIL2 (piwi like RNA-mediated gene silencing 2): located in, IEA
- SND1 (staphylococcal nuclease and tudor domain containing 1): located in, IEA

Identifier: GO:0097433
Parent terms: is a cellular anatomical structure; part of cytoplasm
